Organism: Dictyostelium discoideum
Source: Gene Ontology annotations
Aspect: molecular function
Evidence codes: IBA biological aspect of ancestor

Genes annotated directly (1):
- DDB_G0286429 (hypothetical protein): enables, IBA

GO term: uniporter activity
Catalysis of the transport of a single molecular species across a membrane; transport is independent of the movement of any other molecular species.
Identifier: GO:0015292
Synonyms: facilitated diffusion carrier; single-species transporter activity
Parent terms: is a secondary active transmembrane transporter activity
